Organism: Caenorhabditis elegans
Source: WormEnrichr library GO Biological Process AutoRIF Predicted zscore
Set type: genes predicted for the term from their co-expression with genes already linked to it

Genes (200):
K02E10.6, cutl-28, twf-2, nab-1, ceh-48, cdh-3, K07C11.10, C08G9.2, set-19, ceh-31, zchc-1A, dma-1, unc-24, atf-8, agr-1, C32D5.7, eva-1, egl-46, ttbk-7, fmi-1, mam-5, B0491.6, bug-1, ccdc-149, plx-2,
nphp-1, C03A3.1, bbs-4, cutl-9, oac-51, zig-8, mks-3, F32D1.3, ceh-22, C29A12.6, C29H12.6, ift-139, C44H9.7, vab-3, che-11, ZK813.5, aptf-1, F14B4.1, ZK287.1, mks-5, scpl-3, syd-9, zag-1, mksr-2, unc-115,
C05E11.3, F47G4.4, C30G12.1, C35E7.4, fmil-1, cutl-3, lgc-20, F54F11.1, ZK973.11, ldb-1, ptr-25, gcy-33, dyf-18, hbl-1, B0507.1, ifta-2, ZK1010.8, jbts-14, mapk-15, hil-7, ZC13.2, strm-1, hlh-6, syd-1, wdr-60,
C56G2.4, Y110A2AL.4, F52B10.3, F31C3.6, rga-2, R01H2.8, col-121, nlr-1, W03G11.4, abch-1, F59B2.9, egl-30, elt-6, calf-1, osm-5, dylt-2, lim-7, F53G12.4, ift-20, marc-4, tctn-1, cutl-24, fbxa-137, F11D5.1, ifa-3,
nep-16, rhgf-2, bkip-1, cdh-9, gogo-1, set-20, ZC487.1, bbs-8, chts-1, F48E3.9, dyf-6, prkl-1, osm-12, lin-11, jkk-1, dyf-7, ccep-290, F13E9.11, F13H10.5, T20F5.4, gei-13, bbs-9, F54E4.3, F28E10.1, unc-86,
ZK792.7, ZC449.2, mks-6, unc-3, osm-6, ift-81, Y73F8A.5, C09F5.1, mig-18, nhr-194, K04F10.2, Y102A11A.9, dyf-13, tmem-231, hlh-13, F09E10.6, insc-1, dyf-2, unc-30, hlh-32, C27A2.8, dyf-1, ppm-1.H, ces-1, ast-1,
ift-74, C11H1.7, fkb-7, lntl-1, tol-1, unc-69, mks-1, pqn-73, che-13, sfrp-1, F55D12.1, zmp-5, F07A5.4, tsp-17, tag-273, cutl-13, cutl-26, atf-2, bbs-2, mab-20, bbs-1, lim-4, Y105E8A.34, clc-5, dmd-4,
del-2, F53C3.3, ceh-34, daf-10, F59B2.8, eyg-1, rin-1, acy-1, R07E5.17, che-2, F56C9.8, daf-19, gasr-8, cank-26, nhr-56, F59B10.2, fbxc-53, gtnt-2, rig-5, K09F5.6, lad-2, nspg-4, twk-11, ric-19, arl-3

Gene set: regulation of cilium assembly (GO:1902017)
